Organism: Homo sapiens
Source: Harmonizome dataset Allen Brain Atlas Prenatal Human Brain Tissue Gene Expression Profiles
Set type: tissue
Association: gene-tissue associations by differential expression of gene across tissues
Measurement: gene expression by microarray

High expression (881):
DLL4, INPP1, PACSIN3, SUGCT, UNG, LIMD1, KCNJ10, FMO1, TARM1, ACP3, SLC22A13, LOC440181, CEACAM7, LRRC1, C1orf226, DTX2, AKIRIN2, CCDC127, SBNO2, OR2A9P, EPSTI1, MTARC2, CNTFR, THOC6, CALHM2,
SOX21, KCNH7, CD177, CA3, CDIN1, SCML2, NUAK2, CDKAL1, GDF6, OR8G2P, NNMT, FAM182A, BST2, CHRAC1, PLEKHG7, NYNRIN, RIT1, PIR, FZD8, RCOR3, OR10G8, SLC10A3, SOX3, DOCK11, FAM47A,
OR8B8, ADRB2, LOC728470, GGCX, SULT1C4, LMF2, LOC646903, KRABD1, CCN1, PTH2R, RAB21, CXCL13, MAST4, SLC9A4, KRTAP12-2, UFSP2, TSC22D2, LOC728533, IL10RB, H4C7, H4C1, PELI2, RFXANK, CAPG, ZHX2,
GALK1, PATZ1, TRIOBP, ATL3, ABT1, TMPRSS9, GUSB, AQP5, CDC14C, HKDC1, CDC14B, PPCDC, GSTM2P1, SGCG, TTC21B, PRDM16-DT, FZD2, GLI3, MACROH2A1, TRAF6, UBXN2A, GPATCH2L, BMP7, H3C10, MED28,
SFXN2, GPD1, CRNKL1, ARX, SOX1, PSRC1, NCAPH2, CLEC1A, ANGPTL1, NAPEPLD, ADGRG6, LOX, CTPS2, GPANK1, LINC01547, NUS1, SERPINB10, DMRTB1, GSTO2, NUP188, H2AC19, ZNF180, TSEN34, GZMB, LENG8,
MYEOV, CD276, PRR11, TFAP2C, ACTN1, G6PC3, FZD6, TMEM31, SLC1A5, POLR2D, COPZ1, PDCL, PRSS33, TRIP10, DPEP1, MGARP, ZNF319, DLX6-AS1, IL17RC, INHBB, FBXO32, N4BP2L1, UNC50, GSTM4, FSTL1,
H2AC6, GLYAT, SFT2D2, SHROOM3, LIPG, NPEPL1, TMTC4, AMBN, BOC, H3C11, SKP2, SREBF1, FUOM, TYK2, DLEU2, TULP3, WIPF3, FAM117A, RNF121, MOCOS, TMEM98, HNRNPCL1, GPR137B, KRT6C, IST1,
SLC9A1, EFNB1, TEAD3, BUD13, LTBP1, TRAPPC6A, MAT2B, MC3R, IDI2, ZNF614, ANXA2P1, SWI5, TMBIM1, NEMP1, LOC643085, MACC1, CWF19L2, E2F5, KBTBD3, KATNAL1, TAPBP, ECHDC2, UPK3A, IDUA, FPGS,
FAM234A, H1-0, POGLUT2, WNT16, MYL6, CCDC71, CDC42EP1, CA13, ADAM10, NFE2L2, RCOR2, H1-4, SELENBP1, SLC2A8, FADD, SLC12A3, P3H2, GP9, PLAT, RBM39, SYNE2, SZRD1, ZNF395, RAB32, OR2A1,
TSPAN31, TMEM170A, FAM3D, NOTCH3, IFI6, GAS1, ALKBH1, NAA50, SPMIP2, BTG1, OR2T1, ANXA1, PAEP, TNIP2, OR2C1, AQP6, RLN1, LRTOMT, GPX3, H2AB2, MOB3B, GGTLC2, BRD4, LRTM3, BTBD19,
ZZZ3, PALLD, FLNB, TNP1, ABCD4, ZNF17, CRB2, PCDHGB7, MTTP, MTMR11, GRAP, OSGEP, ZC3H12C, H2AC7, ZNF530, CASP3, EGLN3, GLCCI1, MCUB, GFRA3, ZNF784, NEK6, APOL4, ITGA2, FIRRM,
RO60, ANXA2P3, ECRG4, CRYAA, SLC26A1, TRAM2, MMP14, IRF2, KLHL28, MAPKAPK2, OR7G1, BMP10, THTPA, PECR, ZSCAN10, FEM1C, ZSCAN20, AS3MT, FRMD5, GJA10, LY6S-AS1, TNFSF18, H2AC16, PHLDB3, H3C12,
MAMDC2, OAS3, ZSCAN31, RCL1, SERP1, RPRD2, LIMA1, DLX2, ZNF256, DNAJC1, SELP, GMCL2, PRDM7, EEF1DP3, NUP205, EFEMP2, MCCC2, SEC22A, LPCAT3, HMGA2, RECQL, CDCA7, H2AC12, H2AC15, THYN1,
HIBCH, H3C6, RARA, FES, H4C13, PDCD6, TAGLN2, H3-4, DLEU1, KRT7, RPP30, DNAJA3, CASP1, BKGD, CRYAB, H3C4, PPBP, PRDM16, SGK3, PRR22, FKBP10, KRTAP9-4, LRRC37BP1, CCS, IRF9,
DARS1, SEPTIN11, CPNE3, SFRP1, MRPL22, EZR, NOX4, TUT1, DENND1A, C3orf38, PPP1R35, INO80C, SF3B1, RPN1, ABHD15, TMEM79, UBIAD1, TCIM, EP400P1, MAPT-AS1, SLC15A4, PDGFD, PPM1D, MKS1, ZNF219,
MTX3, FGGY, IGF2BP3, KRTAP25-1, TNFRSF12A, H3C1, SRRM1, GPSM2, RFX2, MTCL1, APBB2, ZNF516, FXYD3, COL4A6, APOM, TMEM39A, H2BC4, KCNU1, TMBIM6, RNF222, ADORA2A-AS1, P4HA1, HMGN3, NEDD4L, H4C8,
SMAD4, TTR, PARP11, ZNF526, COL11A1, H2BC21, APH1B, LOC100131582, ERAP2, TRERF1, RER1, PRPS1L1, BIRC2, PNRC1, H2AC1, CNOT3, ADCY7, PAXIP1, ZNF287, PHYKPL, ZNF438, ISCU, TREX1, FGD3, CXCL12,
FGFR2, FCGR3A, H4C4, STOX1, SLC39A9, AFG3L1P, NUP210, SLC37A2, HGD, PHIP, MFSD2B, CMKLR2, NKAIN3, PGGHG, GLB1, FBN1, DLX5, H4C5, DIP2A, CYBA, ZNF232, TMED10, PCIF1, H2BC26, TTYH2,
PHF13, SPATA42, MIR663AHG, KLHL21, MPST, NRAS, BBX, CDON, CLHC1, AJUBA, PPP1R3B, PRKD2, NAT8B, CHCHD2P6, ZNF581, C5, ASB3, AMMECR1, CNNM3, SKIDA1, ELAVL1, SNRNP200, OR2A20P, KCNN3, CNBP,
RAB38, CCDC50, IL21, HDHD5-AS1, SEPSECS, H6PD, TIPIN, SYT11, IGFN1, H2BC7, RAB42, ABRAXAS2, TLCD5, PRND, CDO1, SLC39A11, GATM, ATG7, ITGB8, UNC5CL, MOB1A, KATNA1, SLC35D2, PCYOX1L, ANKRD22,
TP53I13, LGALS9, GTF2A1, CENPC, ADGRV1, MOXD1, FGFBP3, IQGAP2, MFAP2, HCRT, NRG1, H2AC13, ZNF572, TSPAN5, AGPAT2, PDCL3, HILPDA, DDB1, DNAH11, ING1, EGFR, WDR53, KDM3A, LZTS2, SLC25A20,
LOC439933, TRIM9, EDARADD, HAPSTR1, JUND, NANOGNB, RPL39L, ZNF93, LRRC19, LMAN2, PRELID2, CFI, MOV10, SLC52A3, H2AC21, AK3, TRIM24, RAB9BP1, CNMD, RASA4CP, CORO1C, ARHGEF1, PLIN2, RFWD3, USP1,
KCNJ13, FLJ20712, ZNF805, TSPAN6, NUP107, ZNF511, GAB1, TLR10, SLAMF7, ARRDC3, NUP214, POLQ, AK2, CHRDL2, H2BC9, ZBED8, H3C13, ABCB7, C18orf54, ABRAXAS1, MS4A7, SPINT3, PCGF5, GPC4, RAN,
SFR1, IFITM3, ARAP3, SHMT1, TEFM, SLC2A5, SALL1, SERTAD1, SLCO6A1, SUGT1P1, MYD88, PGM2, ATP10B, ZNF558, TMX3, CASP6, NLRP14, ANKHD1-EIF4EBP3, H2AB1, LOC100130987, PTGDR, RNF135, MYT1, GMPS, MTARC1,
DNAJB1, HNRNPF, ANXA2, PSMB8, TPRA1, ACSM2A, SDHD, VIM, C15orf40, RND3, H2BC6, LOC341378, EFNA4, MEGF10, MRPL11, LINC01560, SMU1, SLC16A4, FOXO4, SULT1C2, C17orf107, ATOSA, ZNF189, RBP1, SLC47A2,
THBS2, DMRTA2, LSM2, ARL6IP6, METTL25B, GTF2H2B, HERC6, CSTF2, H2BC10, ARL4D, NOD1, LOC100288788, OSER1, ITPRIPL1, PM20D1, DPM3, TCL1A, TCFL5, H4C14, MTAP, LOC653653, ING5, SGCE, TBC1D2B, RPS6KA5,
METTL4, ADH5, LOC124685, STARD9, ANG, GLT8D2, HYAL1, SPDYE2B, H2BC8, CA2, CARHSP1, CTDSP2, TNFRSF19, RHOBTB3, ERBB2, LOC100147773, DHFR2, TGIF2, KCTD9P6, H2BC17, SLC4A1, DOCK8-AS1, ORAI3, RGS1, WASHC4,
NSL1, SEMA4B, POLR3A, METTL18, SLCO1C1, ALYREF, ICAM3, NR2E1, METTL27, EMG1, JAG1, FOXJ1, H2BC13, S100A2, POLDIP3, RNA28S5, TMEM14EP, ZNF845, ECI2, ZBTB22, RPA3, ZMYM1, PIWIL3, TNFRSF1A, ALG10,
CCR3, IGF2BP1, LRRCC1, CCN4, CNPY4, PLS3, SLC47A1, H2AC20, PRKD1, MPPED2, SMARCD1, NUP98, APOBEC3B, H2BC3, AGO3, ROM1, SCGN, H2BC15, GADD45G, ITGA11, TRMT5, PUS10, CA9, MED23, GDF5,
TGIF1, MAN2B1, RNASEH2B, MCM5, DUBR, NAGA, RFT1, SNX5, PFN2, CTSK, ACADS, CDC14A, TAF8, SPEN-AS1, SRSF1, BLNK, RBL1, UBXN7, EXOSC3, TBL1Y, DHRS3, TMEM216, GTF3C3, OGFOD2, ADAM15,
SLC60A2, CIAO2A, ZNF528, H3C3, H4C6, DERL2, CNIH4, MGC72080, AASS, POLR2H, ELP5, FAS, ZBED2, INPPL1, RLBP1, H2BC5, HMGN2P15, CEP57L1, H3C7, SYPL1, HES1, PARS2, OR1I1, SPEM1, HAND1,
OR1D5, FBXL3, NANOS2, HMGN2, ANTXR1, SLC25A37, ELP2, TRIM21, SLC11A1, DMRT3, HAUS1, FBXO8, LAMB2, AMOTL2, ZNF24, PBXIP1, C12orf60, GAS2L3, H4C12, ABHD3, HELLS, TAS2R45, SPP1, XPO1, TRIP6,
POMT2, ZNF623, PALS1, PIP5K1P1, CPXM1, H4C11, GH1, CASP7, SPAG9, KRTAP10-8, TMEM185B, SEMA5B, LAMA1, CHCHD2, SYVN1, MIS18A, MSN, CCDC121, H2AZ2, H2AC17, LPIN1, SFRP2, C8orf88, HSPA1B, H4C9,
PLEKHA7, OR2Z1, MAPRE1, FAM47C, GPBP1L1, PHF8, TMEM139, LOC100286946, WNT2B, SMAD9, TAGAP, TIMELESS, DUSP10, H2BC12, SCYL3, HMGB4, PTCD1, H4C2, ZNF773, BCAS4, CASQ1, RPL27, CKB, DNMBP, NAXE,
SCRN2, TMEM223, KIAA1958, GGACT, OXER1, MFAP4, ABTB2, CENPV, TYMP, RETN, PTK7, GRTP1, MMS22L, H1-3, IL36G, ZNF543, PPIE, H2AC4, MSL2, FER1L5, VSIG2, MBNL1, DDX60L, POU3F4, RLN2,
KIAA0586, CD99P1, IVD, MAVS, CTSF, CLCA1

Low expression (700):
NOMO1, CCDC85A, SRD5A3, PRKCE, SYT3, DTNBP1, AHR, MCF2, GARIN5A, ACSL4, CLIP1, GUCY1B1, DYNLT3, CELF6, MYOM2, KCNQ5, PTPN3, SLC35D4, CDS1, SPIN3, SMIM13, BBLN, COX18, MYO5A, ARFGEF3,
KLLN, PCDHA1, CCNL2, ZNF853, DOC2A, LETM1, EXOC2, AFAP1L2, SLC9B2, DEMA1, PAK1IP1, JAKMIP3, BEND6, GRIN3A, SNHG14, TPST2, ARL2, CABYR, GABRB3, GPR158, FAM43B, PDE4A, SERPINI1, PCDHA5, PDGFA,
TF, RSPO2, MYLK4, GALNT15, LOC644662, ANKS1A, CFAP92, KIF6, PCDHAC2, FBXO9, ATP2B1, FAM151B, CPNE5, LOC100131170, HPCAL4, CYB5R2, PTGES2, C10orf95, PNMA8B, SLC7A10, SLC22A3, NPIPA5, MFF, RIMBP2, ADAMTS3,
TPD52, NGEF, SRSF8, DCAKD, OR4X1, LOC375196, NPIPB8, ASPNAT, SNX30, OGDHL, GPR155, NFE2L3, DRAP1, SNHG32, MICAL2, ENTREP2, EXTL1, LETR1, STRADB, PNMA8A, ABCA17P, ST6GALNAC6, ACTN2, FBXO15, MRPS21,
RAB9B, MINAR1, BTBD8, KLF8, ST6GAL2, AHNAK2, PPM1M, RP9P, ARHGAP39, PAQR9, CABIN1, GNG8, TMOD2, TRAPPC10, UNC13A, SPRY1, STARD10, BACE1, SYNJ2, DPY19L2P3, ZFAND4, ABITRAM, PDE4B, SULF2, IGHMBP2,
LRRTM1, LOC728485, RUNDC1, CAMSAP3, KLHL18, GLT1D1, PTGDS, FAM120A2P, JAG2, LGI4, HCN1, ICA1, KCNJ16, LOC100128398, HENMT1, CRTAC1, MCTS1, SHISAL1, ARL6, NPIPB5, CPEB4, GNAL, KRTAP4-8, TRH, SSTR1,
EHD3, STRBP, ABHD8, SCN2B, KCNH2, ATOH7, OCM2, MAP7D2, BFSP1, KAT2A, UFC1, NSF, RYR2, GALNT10, PSEN2, GPRASP1, UBE2D4, STX12, MAPK4, CDIPTOSP, LOC100133091, TRAF3, C2orf69, CASK, RELN,
STK32C, NOCT, CACNA2D2, HOOK1, PHF24, ZNF575, CGREF1, DENND4B, ENTPD7, PABPC1L2A, PIK3R1, EXOC3-AS1, FBXL15, DNM1L, LGI1, DPP8, KCNMA1, TACC2, GMDS, GABBR2, EHBP1L1, EPN2, SMIM29, SCAMP1, NME2P1,
KCNJ6, NALF1, MTUS2, AP2S1, KRT222, TATDN3, PRORSD1P, NTSR1, SEC61A2, PMS2P4, BRINP3, DUSP7, KCNS3, CADM3, EID2B, CORO2A, FIBIN, C2orf80, EFCAB5, SLC1A6, VXN, LPIN2, CTNNA2, PNMT, CDC42BPA,
CHP1, CA11, ERICH5, NME2, SLC6A16, DDI2, SLC2A11, RIOK3, SLITRK3, TRIB2, PTPN20, CCDC110, MRPS15, UBAC1, OPCML, NELL2, PALM2AKAP2, SNCB, SEMA6D, RRN3P3, LOC642852, LRP1B, PRKAG2, LRRC8D, RFPL3S,
RAB3C, PNO1, NT5DC3, SULT4A1, DUSP5, ELMOD1, MAEL, CLDN15, MTMR9, SLC29A3, JAKMIP1, SEPTIN14, PRR4, JPH3, KIAA0319, EIF2AK4, TRIO, RGS7, EPB41L1, AADAT, ST3GAL2, NEFL, USP32, DPP6, NECAB2,
IGSF21, TEX2, CCDC85C, RIT2, ABCB9, HIP1R, GABRG2, PDZD2, XPNPEP1, GUCY1A1, KIF5C, ULK3, PEX39, PCDH10, NPR1, OLFM3, BRF1, STPG1, LINGO1, OLFM1, SMKR1, MRPL20, TMEM232, MARCHF11, SLC25A33,
KIAA1549L, WFDC1, NORAD, CALM1, DTX2P1-UPK3BP1-PMS2P11, F8, SCN2A, CUL2, CABLES1, GDF10, ZNF271P, TNNT1, ABHD2, GRIN2B, CIDEC, HLF, CPE, KCNIP4, FAM78B, SOHLH2, GPR85, FABP6, RHOU, GABRA2, BOD1L1,
TFR2, SNX10, GREM2, BEX4, HCG18, TPM3, RGPD4, PIN1P1, RIIAD1, SCN9A, CDH13, SYN2, GDA, KCTD4, SMAP1, KRT19, TMEM266, SPINT2, USP6, WNT4, SLC38A1, KCNS1, PPP1R14C, KCND2, GABRA5,
ARHGDIG, CRIP2, HECTD1, RAB3B, CRLF1, FCRLB, ITGA3, ANKRD42, BOK, CPNE7, CALB1, PPP2R5B, GPHN, PDZD4, VPS41, MIR22HG, RFPL1, NWD2, PSD2, CIDEB, LINGO2, HOMER1, CTNND2, CHST8, CARMIL2,
UBE2E2, RFPL1S, HS6ST1, DNHD1, ACAP1, LGR4, GOLGA8A, TAF13, MCUR1, LOC644189, PACSIN1, MSANTD1, ENDOD1, PSMG4, SMURF1, GRIA2, AGPS, DOP1A, PCSK1N, SNCA, ABLIM1, ATMIN, PLPP4, AASDHPPT, TRIM29,
THRA, DDX25, DGAT2, TRIM7, MTCH2, FBXO27, CFAP36, GTF2H5, PCDHA3, LOC100131289, ARHGEF9, SEC11C, ASB6, SPIRE2, STMN3, NPY1R, ATG16L2, FAM120B, TUB, TTC13, RAPGEF1, EPHA10, GTF3A, ETV2, AK9,
PDIA2, LOC338620, COL20A1, RTN4RL1, WNT7B, KIF1A, IQCE, CCK, DCAF4, RAB11FIP2, ATL1, CHRM3, CACNA1G, BOLA3, RAPGEF5, NPM2, IL27RA, PLCXD3, NT5E, CHRNA4, CDH9, GALNT11, SDC3, PHYHIP, ITPK1,
UGCG, ECPAS, SLCO1A2, RNF220, SPOCK3, DOCK9, PABPC4, ATP5F1E, PGBD5, MCF2L2, MRPS25, VPS50, MAP1A, PPP1R1A, LRP3, RNF212, NFKBIE, PDCD2L, IFT22, NKD2, NPNT, ATOX1, TM9SF2, MYLIP, RRN3P1,
PLEKHA6, GPR162, EIF2A, GRIK2, FLJ45248, NEIL2, FGF7P6, SMAP2, DYDC2, DMRT2, CMSS1, KCNIP3, AGAP1, ABLIM3, AMER1, HMGCLL1, SPRYD7, ABCC10, ABHD12, FRRS1L, KNDC1, DIRAS2, LRRTM4, NFE2L3P2, NCDN,
ELOVL4, RYR3, CYP4Z1, MAPKBP1, CYCS, NTM, PLPPR2, CDKN2D, VTI1B, RALA, PCP4L1, TPGS1, KHDRBS2, MAP3K9, HEATR4, GPR22, L3MBTL3, SEPTIN7P9, UQCRH, PCNX2, LGALS8, STXBP5, SH3GL3, FAM13C, HS3ST5,
ADGRB1, TMEM130, CEP170B, F12, CIDECP1, CCNQ, SYT12, LIN7B, JAKMIP2, SOWAHA, ACOT7, PADI4, PTPRE, HPRT1, PEDS1-UBE2V1, RNF32, HMGCR, RELCH, SPMIP5, SYCP2L, TENM3, KRAS, RWDD2B, THSD7B, WASF1,
DSCAM, FYRD1, C5orf22, MAPKAPK5, PNMA3, C2orf15, YWHAB, BBS12, PCLO, SCG3, CKMT1A, GZF1, SHANK3, COX5A, GOLGA2, UQCRHL, SYNJ1, SMIM10L2A, MAP6, TECPR2, GAP43, NAP1L5, LRRC24, LHFPL4, ARL16,
TMEM63C, PRKACB, DUSP2, TSPAN17, LYSMD4, SLC27A5, C12orf76, STAR, PTPA, DKFZP586I1420, NPTN, SPTBN4, LMTK1, TCEAL4, SP5, CHN1, ARPP21, PPFIA4, ZNF215, ACSL3, FAM20C, SIDT1, GABBR1, SLC22A4, FAM184A,
FABP3, CAMK2B, FRMD3, ZDHHC11, HAS2, R3HDM4, EFCC1, GOT1, STX1A, BICD2, GPRIN1, LOC100288929, CCDC184, FAM241B, SEPTIN3, STS, DECR2, RHOV, USB1, NBDY, DGKD, LSM11, PARD6A, VMA22, SLC12A5,
PORCN, DCAF12L1, LOC100287525, SRRM3, SCG5, AMD1, NOVA1, DEPTOR, NOP2, DDN, JPH4, MFSD12, CKMT1B, FBXO25, RRAGD, RBP4, TIRAP, FTHL17, CERT1, LOC441052, ADCY6, CDC42BPB, CUEDC1, SRCIN1, POLR2I,
TATDN2, UROS, CDK5, OPA3, ZNF415, MCU, CA10, ACOT4, CLTB, EPB41, USP32P2, NSMF, SUSD4, GLRA3, ZBTB8B, STIM2, NOPCHAP1, INSYN1, PANK3, RERGL, SPHKAP, MTMR4, RFPL3, CALHM6, C12orf75,
KSR2, GUK1, STYK1, AHRR, PITHD1, OSCAR, TNNI3, KLHL36, SLC8A3, KIF3A, PMS2P5, LARP1, SPRR2G, LOC613038, RUNDC3B, DTNB, NR0B1, NALF2, AKAP6, C2CD2L, RNF41, VPS13D, HAS3, LRRC56, FAM156A

Gene set: VZ in primary somatosensory cortex
